ICD10:H26
Homo sapiens, DISEASES (Jensen lab), knowledge channel; confidence from 1 to 5

Genes annotated directly: confidence 4, UniProtKB-KW (99):
GLS, RDH11, GNPAT, AGPS, EPHA2, BFSP1, CRYBB1, GCNT2, ERCC6, FAR1, LEMD2, SLC16A12, HMX1, COPB1, GALT, NHS, TKFC, COL2A1, FOXE3, INPP5K, COL11A1, MED27, CRYGD, PEX7, CLPB,
FYCO1, DNMBP, CRYGB, CRYBA1, CRYAB, KCNA4, AGK, PANK4, NOP10, GJA8, MT-CYB, ABHD12, HYCC1, LSS, RECQL4, VSX2, OCRL, SLC2A1, VCAN, LIM2, HSF4, MVK, GJA3, DKC1, EBP,
PITX3, BFSP2, WFS1, MSMO1, PISD, TRPM3, CRYBA4, GJA1, VIM, MIP, CRYBB3, IARS2, CTDP1, ARL2, LONP1, NUP188, DMPK, GALK1, OPA3, MAF, VPS4A, SRD5A3, RAB3GAP2, ABHD5, CRYAA,
UNC45B, CRYBB2, ERCC2, CRYBA2, PSMC3, CRYGC, CHMP4B, SMG8, PHYH, TDRD7, CYP27A1, MYH9, SLC33A1, PIK3C2A, KCNJ13, CRYGS, SIX6, GFER, RAB3GAP1, SIPA1L3, EPG5, FTL, LOC102724652, ERCC1
